Organism: Homo sapiens
Source: DISEASES (Jensen lab), experiments channel; confidence from 1 to 5

Genes annotated directly: confidence 2, TIGA (23):
ACTMAP, ADAMTSL2, ARFGAP1, CHRNA3, CHRNA4, CHRNA5, CHRNB4, COL20A1, CYP2A6, CYP2A7, DBH, EGLN2, FAM163B, HYKK, IREB2, KCNQ2, MIA, MYMK, NKAIN4, PSMA4, RAB4B, SARDH, SNRPA

Genes annotated directly: confidence 1, TIGA (12):
- EFCAB8 (EF-hand calcium binding domain 8)
- GNAI1 (G protein subunit alpha i1)
- PROKR1 (prokineticin receptor 1)
- CACNA2D3 (calcium voltage-gated channel auxiliary subunit alpha2delta 3)
- APLF (aprataxin and PNKP like factor)
- CHRNB3 (cholinergic receptor nicotinic beta 3 subunit)
- CHRNA6 (cholinergic receptor nicotinic alpha 6 subunit)
- SMIM19 (small integral membrane protein 19)
- COMMD7 (COMM domain containing 7)
- DNMT3B (DNA methyltransferase 3 beta)
- ARHGAP25 (Rho GTPase activating protein 25)
- MAPRE1 (microtubule associated protein RP/EB family member 1)

Term: nicotine dependence
A substance dependence that is characterized by a physical dependence on nicotine.
Identifier: DOID:0050742
Synonyms: Nicotine Use Disorder; Tobacco Dependence; tobacco use disorder
Parent terms: is a substance dependence
